GO term: ficolin-1-rich granule membrane
Species: Homo sapiens
Database: Gene Ontology annotations
Description: The lipid bilayer surrounding a ficolin-1-rich granule.
Identifier: GO:0101003
Parent terms: is a secretory granule membrane; part of tertiary granule; part of ficolin-1-rich granule
Aspect: cellular component
Evidence codes: IEA electronic annotation; TAS traceable author statement

Genes annotated directly: located in, TAS; IEA (4):
LAMP1, LAMP2, SIGLEC14, SIGLEC5

Genes annotated directly: located in, TAS (57):
ADAM8, ADGRE3, AP2A2, ARL8A, ATAD3B, ATP6AP2, ATP6V0A1, ATP6V0C, CD300A, CD55, CD58, CD93, CLEC4C, CLEC4D, COPB1, CR1, DIAPH1, DOK3, DSC1, DSG1, DSP, DYNC1LI1, DYNLL1, ENPP4, FCAR,
FCER1G, FPR1, FPR2, GAA, ITGAX, ITGB2, LAMTOR1, LGALS3, LILRA3, LILRB2, MGAM, NBEAL2, NCKAP1L, NFASC, PKP1, PRCP, PTPRN2, RAC1, RHOA, SERPINB10, SERPINB12, SERPINB6, SIRPA, SLC11A1, SLC2A3,
STBD1, TBC1D10C, TCIRG1, TMEM179B, TRPM2, UBR4, VPS35L
